mitochondria-associated endoplasmic reticulum membrane contact site
Xenopus tropicalis, Gene Ontology annotations

A zone of apposition between endoplasmic-reticulum and mitochondrial membranes, structured by bridging complexes. These contact sites are thought to facilitate inter-organelle calcium and phospholipid exchange.

Identifier: GO:0044233
Synonyms: endoplasmic reticulum-mitochondrion membrane contact site; ER-mitochondrion membrane contact site; mitochondria-associated ER membrane; mitochondria-associated membrane; mitochondria-endoplasmic reticulum (ER) contact
Parent terms: is a organelle membrane contact site
Aspect: cellular component
Evidence codes: IBA biological aspect of ancestor; IEA electronic annotation; ISS sequence or structural similarity

Genes annotated directly (3):
- mboat7 (membrane bound O-acyltransferase domain containing 7): is active in, IBA
- pdzd8 (PDZ domain containing 8): located in, IEA | is active in, IBA
- tmx2 (thioredoxin related transmembrane protein 2): is active in, ISS; IBA
